GO term: cell-cell adhesion
Species: Canis lupus familiaris
Database: Gene Ontology annotations
Description: The attachment of one cell to another cell via adhesion molecules.
Identifier: GO:0098609
Parent terms: is a cell adhesion
Child terms with annotated genes: endocardial cushion fusion (4); homophilic cell-cell adhesion (114); heterophilic cell-cell adhesion (39); neuron cell-cell adhesion (5); leukocyte cell-cell adhesion (36); calcium-independent cell-cell adhesion (3); calcium-dependent cell-cell adhesion (28); cell-cell adhesion mediated by integrin (12); homotypic cell-cell adhesion (35); heterotypic cell-cell adhesion (20); cell-cell adhesion mediated by cadherin (34); chorio-allantoic fusion (1); epithelial cell-cell adhesion (13); synaptic membrane adhesion (25)
Aspect: biological process
Evidence codes: IBA biological aspect of ancestor; IDA direct assay; IEA electronic annotation; ISS sequence or structural similarity

Genes annotated directly (5):
- DSG1 (desmoglein 1): involved in, IBA; IEA; ISS
- PNN (pinin, desmosome associated protein): acts upstream of or within, IDA PMID:8922384
- CLDN2 (claudin 2): involved in, IEA; ISS
- CD34 (CD34 molecule): involved in, IBA; IEA; ISS
- DSG3 (desmoglein 3): involved in, IBA; IEA; ISS

Genes annotated directly: involved in, IEA (92):
- LOC483087 (disks large homolog 3-like)
- MMP24 (matrix metallopeptidase 24)
- CDH1 (cadherin 1)
- FLRT3 (fibronectin leucine rich transmembrane protein 3)
- ITGB4 (integrin subunit beta 4)
- NINJ1 (ninjurin 1)
- CDH18 (cadherin 18)
- CLDN6 (claudin 6)
- ICAM4 (intercellular adhesion molecule 4)
- ICAM3 (intercellular adhesion molecule 3)
- CDH2 (cadherin 2)
- CD47 (CD47 molecule)
- ICAM2 (intercellular adhesion molecule 2)
- CDH11 (cadherin 11)
- CDH9 (cadherin 9)
- FAT3 (FAT atypical cadherin 3)
- CDH10 (cadherin 10)
- FAT4 (FAT atypical cadherin 4)
- CNTN4 (contactin 4)
- FBLIM1 (filamin binding LIM protein 1)
- CTNNA1 (catenin alpha 1)
- CDHR1 (cadherin related family member 1)
- CELSR2 (cadherin EGF LAG seven-pass G-type receptor 2)
- CDH19 (cadherin 19)
- SYNJ2BP (synaptojanin 2 binding protein)
- ITGAD (integrin subunit alpha D)
- CDH26 (cadherin 26)
- SCRIB (scribble planar cell polarity protein)
- VCAM1 (vascular cell adhesion molecule 1)
- ANXA9 (annexin A9)
- CDH6 (cadherin 6)
- CDH8 (cadherin 8)
- CDH17 (cadherin 17)
- BOC (BOC cell adhesion associated, oncogene regulated)
- KIRREL3 (kirre like nephrin family adhesion molecule 3)
- CDH4 (cadherin 4)
- CD2 (CD2 molecule)
- JAML (junction adhesion molecule like)
- CELSR3 (cadherin EGF LAG seven-pass G-type receptor 3)
- ARVCF (ARVCF delta catenin family member)
- LOC489647 (cadherin-1-like)
- ITGB3 (integrin subunit beta 3)
- CDH22 (cadherin 22)
- A0A8I3PNW6
- CTNNA2 (catenin alpha 2)
- ITGB2 (integrin subunit beta 2)
- FGFRL1 (fibroblast growth factor receptor like 1)
- SDK2 (sidekick cell adhesion molecule 2)
- ESAM (endothelial cell adhesion molecule)
- CDH12 (cadherin 12)
- NFASC (neurofascin)
- CDH7 (cadherin 7)
- TMIGD1 (transmembrane and immunoglobulin domain containing 1)
- VMP1 (vacuole membrane protein 1)
- PRICKLE1 (prickle planar cell polarity protein 1)
- EPCAM (epithelial cell adhesion molecule)
- CLDN9 (claudin 9)
- CTNND1 (catenin delta 1)
- ITGA6 (integrin subunit alpha 6)
- CELSR1 (cadherin EGF LAG seven-pass G-type receptor 1)
- CLDN19 (claudin 19)
- CTNND2 (catenin delta 2)
- LIMS2 (LIM zinc finger domain containing 2)
- DSCAM (DS cell adhesion molecule)
- TAX1BP3 (Tax1 binding protein 3)
- CNTN2 (contactin 2)
- DLG2 (discs large MAGUK scaffold protein 2)
- ICAM1 (intercellular adhesion molecule 1)
- CDH20 (cadherin 20)
- DLG1 (discs large MAGUK scaffold protein 1)
- LRRC1 (leucine rich repeat containing 1)
- BMP7 (bone morphogenetic protein 7)
- CDH13 (cadherin 13)
- CDHR5 (cadherin related family member 5)
- EGFR (epidermal growth factor receptor)
- CSTA (cystatin A)
- CDH15 (cadherin 15)
- CDH3 (cadherin 3)
- CDH5 (cadherin 5)
- CDHR2 (cadherin related family member 2)
- CBLL1 (Cbl proto-oncogene like 1)
- LOC480476 (intercellular adhesion molecule 5)
- DSCAML1 (DS cell adhesion molecule like 1)
- ICAM5 (intercellular adhesion molecule 5)
- CNTN1 (contactin 1)
- CDHR3 (cadherin related family member 3)
- ITGA1 (integrin subunit alpha 1)
- FAT2 (FAT atypical cadherin 2)
- CDH24 (cadherin 24)
- CNTN6 (contactin 6)
- DLG4 (discs large MAGUK scaffold protein 4)
- ERBIN (erbb2 interacting protein)

Genes annotated directly: involved in, IBA; IEA (62):
ITGB1, NPHS1, SRPX2, ITGB5, ITGA8, CNTN3, ITGA3, KIRREL2, ITGB6, KIRREL1, TJP3, LOC102154778, NEO1, CD93, ITGB8, DCC, LPP, CDON, ITGB7, TJP2, LOC119876865, DSG4, ITGA10, DCHS2, TLN1,
ICOS, ADGRL3, TLN2, ITGA4, LRRC7, MPZL2, PLPP3, IGDCC3, ITGAV, ITGA11, ITGA9, ITGA5, PRTG, MPZ, PECAM1, PCDH15, ITGAL, DLG3, DSP, CNTN5, ITGAM, IGDCC4, DSC2, DSG2, IGSF5,
ITGBL1, LIMS1, MRPL17, ITGA2, JAM3, DSC3, PERP, ITGA2B, ITGA7, CTNNA3, ITGAE, TMEM47

Genes annotated directly: involved in, IEA; IBA (8):
- TJP1 (tight junction protein 1)
- VEZT (vezatin, adherens junctions transmembrane protein)
- PKP1 (plakophilin 1)
- PKP2 (plakophilin 2)
- PKP3 (plakophilin 3)
- PKP4 (plakophilin 4)
- CDH23 (cadherin related 23)
- CDH16 (cadherin 16)

Genes annotated directly: involved in, IBA (6):
- ROBO4 (roundabout guidance receptor 4)
- TACSTD2 (tumor associated calcium signal transducer 2)
- CTNNB1 (catenin beta 1)
- A0A8I3RZY4
- MYPN (myopalladin)
- PCDH8 (protocadherin 8)

Further genes annotated to more specific terms (174):
CEACAM18, CX3CR1, PCDHB16, FIBP, LRFN5, ADD2, FGG, FGA, IGSF23, TENM4, LOC106557821, CD99, PCDHGC5, AMIGO3, LOC487174, A0A8I3S9C7, SELL, NECTIN3, LRRC4, TGFBI, NPTN, SDK1, ASTN2, THBS4, FGB,
FER, IL1B, NTNG1, MDGA1, GLDN, CLDN3, TNF, NT5E, MUSK, TGFBR2, SLC6A4, A0A8I3NNF8, NECTIN4, NTNG2, LOC111094198, LOC119863934, TGFB2, NECTIN1, PEAR1, PLEKHA7, POPDC3, CAMSAP3, ACVR1, IZUMO1, LRRC4C,
OLR1, NOTCH3, GATA1, AMIGO2, PCDHB1, DLL3, PCDH18, AFDN, CADM4, IL1RAP, CLDN1, FGL2, S100A9, STK10, AMIGO1, MIP, CBLN1, DLK2, LRRC4B, LOC487175, RAP2B, LOC479600, LOC487173, PCDH17, CEACAM20,
CCDC141, LOC608881, NECTIN2, RET, JAM2, KIT, SCARF1, SELE, FGL1, FAT1, TYRO3, SYK, PCDH19, CADM1, SPEGNB, PODXL2, PCDH10, A0A8I3Q0E9, UBASH3B, THY1, SERPINB8, MYOT, DLK1, APOA4, LOC487172,
PDGFRA, CRB2, HMCN1, ANGPTL6, PCDH1, MADCAM1, CD200, PCDHGB1, TUBB1, POPDC2, SCARF2, BSG, CD6, PTPRF, LOC119881742, FERMT3, LOC487178, PCDH9, ALCAM, TENM1, LOC119881359, IGSF21, LINGO3, NRCAM, GRID2,
ELFN1, SELPLG, ELFN2, CADM2, POPDC1, PTPRS, EZR, PTPRD, A0A8I3MK11, ENTPD1, OPCML, GCNT1, PALLD, LOC111091918, CLSTN2, CRB1, ASTN1, XG, LOC119868795, PVR, PCDH7, P2RY12, A0A8I3N5L4, BLOC1S4, GPC4,
NLGN1, CLSTN3, RAC2, ADGRL1, ADAM9, LOC487177, PCDH20, DNER, TENM2, LOC607624, LRFN4, PCDH12, CRTAM, PCDHB4, TENM3, CDK5R1, CXADR, CADM3, VCL, STXBP3, GATA5, CD177, MDGA2, PTK7
